# positive regulation of protein ubiquitination

Organism: Rattus norvegicus
Source: Gene Ontology annotations
Aspect: biological process
Evidence codes: IBA biological aspect of ancestor; IEA electronic annotation; IMP mutant phenotype; ISO sequence orthology; ISS sequence or structural similarity

Any process that activates or increases the frequency, rate or extent of the addition of ubiquitin groups to a protein.

Genes annotated directly (13):
- Arrb1 (arrestin, beta 1): involved in, IMP PMID:20650893
- Axin1 (axin 1): acts upstream of or within, ISO | involved in, ISO
- Bcl10 (BCL10, immune signaling adaptor): involved in, ISS; IEA; ISO
- Birc2 (baculoviral IAP repeat-containing 2): involved in, IBA
- Birc7 (baculoviral IAP repeat-containing 7): involved in, IBA
- Fanci (FA complementation group I): acts upstream of or within, ISO | involved in, IBA
- Fbxo33 (F-box protein 33): involved in, IBA
- Inava (innate immunity activator): involved in, IBA; IEA; ISO
- Mapk15 (mitogen-activated protein kinase 15): involved in, IMP PMID:12917323
- Ndfip1 (Nedd4 family interacting protein 1): involved in, ISS; IBA; IEA; ISO
- Phf23 (PHD finger protein 23): involved in, ISS; IBA; ISO
- Sprtn (SprT-like N-terminal domain): involved in, ISS; IEA; ISO
- Xiap (X-linked inhibitor of apoptosis): involved in, IBA; ISO

Genes annotated directly: involved in, ISO (26):
Angpt1, Cav1, Commd1, Derl1, Dnaja3, Dnajb2, Gsk3a, Gsk3b, Hspa5, Hspbp1, Klhl40, Laptm5, Mapk8, Mapk9, Nod2, Nsmce3, Paxip1, Prickle1, Rassf1, Senp2, Septin4, Tbc1d7, Tspyl5, Ube2d1, Ube2l3,
Ube3a

Genes annotated directly: acts upstream of or within, ISO (15):
- Aimp2 (aminoacyl tRNA synthetase complex-interacting multifunctional protein 2)
- Cblb (Cbl proto-oncogene B)
- Chfr (checkpoint with forkhead and ring finger domains)
- Fgfr3 (fibroblast growth factor receptor 3)
- Kdm1a (lysine demethylase 1A)
- Ngf (nerve growth factor)
- Nhlrc1 (NHL repeat containing E3 ubiquitin protein ligase 1)
- Npm1 (nucleophosmin 1)
- Peli1 (pellino E3 ubiquitin protein ligase 1)
- Pttg1ip (PTTG1 interacting protein)
- Rassf5 (Ras association domain family member 5)
- Rnf111 (ring finger protein 111)
- Rnf180 (ring finger protein 180)
- Ticam1 (TIR domain containing adaptor molecule 1)
- Wbp1l (WW domain binding protein 1-like)

Genes annotated directly: involved in, IEA; ISO (12):
Amer1, Birc3, Cul3, Fbxo4, Fbxw7, Lrrk2, Mycbp2, Ripk2, Stub1, Trib3, Ubb, Wfs1

Genes annotated directly: involved in, ISS; ISO (8):
- Cdk5rap3 (CDK5 regulatory subunit associated protein 3)
- Cry1 (cryptochrome circadian regulator 1)
- Fam107a (family with sequence similarity 107, member A)
- Hdac3 (histone deacetylase 3)
- Huwe1 (HECT, UBA and WWE domain containing E3 ubiquitin protein ligase 1)
- Psmd10 (proteasome 26S subunit, non-ATPase 10)
- Sphk1 (sphingosine kinase 1)
- Ubqln1 (ubiquilin 1)

Further genes annotated to more specific terms (24):
- Ube2s (ubiquitin-conjugating enzyme E2S)
- Ube2v2 (ubiquitin conjugating enzyme E2 V2)
- Nmi (N-myc (and STAT) interactor)
- Ube2n (ubiquitin-conjugating enzyme E2N)
- Pdcd6 (programmed cell death 6)
- Gabarap (GABA type A receptor-associated protein)
- Rbx1 (ring-box 1)
- Kctd10 (potassium channel tetramerization domain containing 10)
- Mta1 (metastasis associated 1)
- Hamp (hepcidin antimicrobial peptide)
- Cdc20 (cell division cycle 20)
- Spsb4 (splA/ryanodine receptor domain and SOCS box containing 4)
- Ptpn22 (protein tyrosine phosphatase, non-receptor type 22)
- Skp2 (S-phase kinase associated protein 2)
- Ddx3x (DEAD-box helicase 3, X-linked)
- Tsg101 (tumor susceptibility 101)
- Ip6k2 (inositol hexakisphosphate kinase 2)
- Prkn (parkin RBR E3 ubiquitin protein ligase)
- Ube2v1 (ubiquitin conjugating enzyme E2 V1)
- Marchf7 (membrane associated ring-CH-type finger 7)
- Fancm (FA complementation group M)
- Ube2v1l1 (ubiquitin conjugating enzyme E2 V1 like 1)
- Rnf40 (ring finger protein 40)
- Pef1 (penta-EF hand domain containing 1)

Identifier: GO:0031398
Synonyms: up regulation of protein ubiquitination; up-regulation of protein ubiquitination; upregulation of protein ubiquitination
Parent terms: is a regulation of protein ubiquitination; is a positive regulation of protein modification by small protein conjugation or removal
Regulates: positively regulates protein ubiquitination
Child terms with annotated genes: positive regulation of ubiquitin-protein transferase activity (2); positive regulation of protein autoubiquitination (3); positive regulation of protein monoubiquitination (6); positive regulation of protein polyubiquitination (24)
